# HUNK human kinase ARCHS4 coexpression

Organism: Homo sapiens
Source: Enrichr library ARCHS4 Kinases Coexp
Set type: genes whose expression correlates most with the named gene across public RNA-seq samples
Resource: http://amp.pharm.mssm.edu/archs4

Genes (299):
ABCA9, AC005281.1, AC110926.4, AC111200.2, AC156455.2, ACOT11, ADAMTS4, ADAMTSL3, ADGRF5P1, AGO3, AL365202.1, ALG9, AMD1P4, ANGPT4, ANKRD36C, ANKRD62, AP002962.1, AP4S1, ARHGAP28, ARK2C, ARSK, ASB3, ASB4, ASPA, ASTN2,
ATP1A4, ATP5MGL, ATP9B, AUTS2, BICRAL, C1orf167, C2orf81, C2orf92, C4orf36, CA5A, CATSPERB, CATSPERG, CAVIN4, CCDC122, CCDC169, CCDC30, CCDC90B, CCNB3P1, CDKL5, CEP89, CES4A, CFAP69, CFAP92, CFAP97D1, CHD7,
CHRNA7, CLLU1, CLVS1, CNKSR3, CNTNAP3B, CRPPA, CRX, CRYBB2P1, CSTPP1, CTC-281F24.3, CTD-2554C21.2, CYB5R5, CYP46A1, DAAM1, DDX50P1, DISP2, DOCK8-AS1, DPYSL2, DRAXIN, DYNAP, DZANK1, EFCAB11, EFCAB3, ELAVL3, F2RL3,
FAM161A, FAM220CP, FAM221A, FAM221B, FAM228B, FBXL2, FBXO15, FGF13, FOXL2NB, FZD3, GALR1, GDF5-AS1, GJC1, GLB1L3, GLIPR1L2, GPR137C, GPR161, GSTO2, GTF2IP14, GTF2IP7, GTF2IRD2, GUCY2F, GYG2P1, HCAR1, HES6,
HIGD1AP17, HMGB3, HTN1, HTR3B, HTRA4, HYKK, INO80C, INSL6, INTU, IPO5P1, IRGQ, KB-1980E6.2, KCNV1, KCTD19, KIAA1549, KIAA2012, KIF6, KIR3DX1, KLF2P2, LDHAL6CP, LGSN, LHFPL5, LINC02210, LINC02898, LLNLF-187D8.1,
LRRC49, LRRC74B, LRRTM4, LYG2, LYRM4, MAGI2, MAP1B, MAP3K15, MAS1, MBD5, MCF2L2, METTL2B, METTL6, MGAT4C, MIPOL1, MMP16, MMS22L, MTND4P30, MTRFR, MYCBPAP, MYEF2, MYLK3, NANOG, NANOGP1, NOL11,
NPAP1, NPFFR1, NXNL2, NXPH2, OLA1P3, OR11A1, OR7D2, P2RX5-TAX1BP3, PABPC1P11, PATE4, PCDHA10, PCDHA4, PCDHB1, PCDHGA6, PDCD6IPP2, PDE4C, PDP2, PDZD7, PHIP, PIAS2, PKD1L2, PLEKHA5, PLEKHG4B, POU3F2, PPP5D1P,
PTBP2, PTCHD1, RANBP17, RGS12, RNFT2, RP1-76C18.1, RP11-153M7.3, RP11-15G8.1, RP11-169L17.3, RP11-177B4.1, RP11-270M14.1, RP11-294O2.1, RP11-307A17.2, RP11-312B8.2, RP11-34P1.1, RP11-432B6.1, RP11-455G16.1, RP11-484L7.2, RP11-536C10.3, RP11-551L14.4, RP11-586D19.1, RP11-749H20.3, RP5-1000K24.2, RP5-1063M23.3, RPAP2,
RPS6KA5, RPSAP21, RSF1, RUFY2, S1PR2, SENP7, SETBP1, SH2D6, SHISA9, SLC14A2, SLC1A6, SLC35E3, SLC4A8, SLC60A2, SLC68A2P, SLFN12L, SOX11, SOX4, SP4, SPATA6L, SPIRE2, SRGAP1, SRGAP2B, SRGAP3, SSTR2,
ST6GAL1, STK33, SUZ12P1, SYNDIG1, TBC1D24, TCAF2, TCF4, TENM4, TEX35, TEX9, TLCD2, TM2D1, TMC2, TMEM105, TMEM116, TMEM213, TMPRSS11BNL, TNPO1P2, TOGARAM2, TPH2, TPTE2P2, TRIM73, TSLIG3C, TTC7B, TUSC3,
UQCRHL, USP49, UVRAG, WDPCP, WFDC1, WNK3, WTIP, XKR5, YWHAQP5, ZBTB8A, ZBTB8B, ZC2HC1A, ZC3H11D, ZC3H8, ZDHHC15, ZDHHC8BP, ZKSCAN1, ZKSCAN3, ZNF19, ZNF26, ZNF347, ZNF37A, ZNF37BP, ZNF382, ZNF431,
ZNF445, ZNF462, ZNF471, ZNF506, ZNF527, ZNF532, ZNF583, ZNF665, ZNF667, ZNF670-ZNF695, ZNF674, ZNF70, ZNF713, ZNF714, ZNF738, ZNF774, ZNF791, ZNF793, ZNF8, ZNF814, ZNF835, ZNF891, ZNF969P, ZNF99
